Frizzled-7 receptor (FZD7)
Therapeutic Target Database, clinical trial target

Gene: FZD7
Synonyms: hFz7; FzE3; Fz7; Fz-7; Frizzled7; Frizzled-7
Class: GPCR frizzled
Function: Most of frizzled receptors are coupled to the beta-catenin canonical signaling pathway, which leads to the activation of disheveled proteins, inhibition of GSK-3 kinase, nuclear accumulation of beta-catenin and activation of Wnt target genes. A second signaling pathway involving PKC and calcium fluxes has been seen for some family members, but it is not yet clear if it represents a distinct pathway or if it can be integrated in the canonical pathway, as PKC seems to be required for Wnt-mediated inactivation of GSK-3 kinase. Both pathways seem to involve interactions with G-proteins. May be involved in transduction and intercellular transmission of polarity information during tissue morphogenesis and/or in differentiated tissues. Receptor for Wnt proteins.

Drugs by highest clinical status
Phase 1: OMP-18R5 (inhibitor)
